myofibroblast cell of bladder, urinary bladder
Homo sapiens, Human Reference Atlas ASCT+B tables

Located in: lamina propria of urinary bladder
Organ: urinary bladder

Gene markers (3):
MFAP4, STC1, TNC
